Transcription factor: ZFP1 (ZFP1 zinc finger protein)
Species: Homo sapiens
Database: ChEA3 tissue library, circulatory
Content: genes co-expressed with the factor in samples of this tissue

Co-expressed genes (300):
ZNF184 PRIMPOL VPS35 ZNF260 ZNF214 THAP9 HDX AP000654.5 RP11-618P13.1 LIPT1 AC064850.4 ZNF195 KRT18P37 KRT18P7 GRM5 FBXL13 VDAC1P11 AP000866.1 RP11-23J9.7 RP11-195B21.3 SLC6A2 INTS13 RP11-382J24.2 ZNF737 SINHCAFP1
RP11-144O23.8 DENND10P1 RP11-278C7.1 ANKRD20A4P TRIM60P14 ANKFN1 GLRX3P2 UFSP2 TBC1D26 RP11-1072C15.1 RP11-744K17.8 SEPTIN7P5 PKD1L3 RP11-560B16.5 HSF2 RP11-101E3.5 FDPSP8 RP11-56B16.2 ATP5MC2P1 ST13P10 DUTP1 SUCLA2P1 UBA3 POU5F1P5 AKAP17BP
SEPTIN7P4 AP1B1P1 RPS7P15 RPF2P1 VPS26AP1 ZNF816-ZNF321P NDUFAF4P2 RP11-522B15.6 CYP51A1P1 FANCM RP11-417L14.1 GAPDHP24 RP11-156F23.2 HAUS1P2 RP11-62J1.3 AF196972.4 RP1-37E16.12 TAF1A LYPLA1P3 MAGOH3P H2AZP3 RBMS2P1 PSMD12P1 DPY19L2P4 RP3-455H14.1
WSCD2 RP11-142C4.4 HNRNPDLP2 COX6A1P3 C4orf50 USP8P1 ZNF420 RNASEH1P2 AC009263.2 AD000091.3 RP11-321L2.3 MED28P8 RGPD4 RP11-809H16.3 RP11-84C10.1 AP000593.5 EIF4EP5 SEPTIN14P1 SDAD1P3 RP11-429P7.1 FDPSP3 OR4F4 AP000275.64 NLRP13 RPS3AP14
MTND2P31 OR4F5 RP11-812E19.5 RP11-477G18.2 TMPRSS15 AC092573.2 UBE2NP1 RP11-170L3.7 THAP12P5 CTC-523E23.10 RP11-449L13.2 OR11K2P RP11-359P18.1 AC073465.1 ARL2BPP6 SEPTIN14P24 GLULP6 AC011998.2 RPL13AP17 DSG4 SPAG11A ERHP1 RP11-42O15.2 CLIC1P1 HNRNPA1P58
RP11-486M3.2 RP11-1084J3.1 ABCD1P2 RPL23AP29 CTB-1144G6.5 HNRNPA1P73 XXBAC-BPGBPG24O18.1 RP11-552J9.9 HSPA8P7 RP11-407P15.1 RBISP1 OSTCP2 HMGN2P19 RP11-400K9.2 RP11-90E9.1 OR5AZ1P RPS7P5 ATP5MC2P4 RP11-500M8.6 CTC-454I21.3 HMGB1P48 RP5-837M10.1 OR4F17 RP11-77G22.2 RPLP0P7
PAICSP3 CNOT7P1 HMGB1P26 NPM1P28 CD46P1 RPL7P24 CELA3A RP11-651P23.2 YWHAZP5 C14orf39 TUBAP4 OSTCP6 AC073063.10 SNX6P1 XRCC6P2 DNAJA1P1 ST13P11 ST13P5 PTPN2P1 GYG1P3 HMGB1P42 IGHV3-16 RP11-759L5.2 ACSBG2 RPL7P22
RPS7P13 OXT SDAD1P2 CH17-39B16.1 OSGEPL1 RP11-213G2.5 GAPDHP74 AC104651.2 SUMO2P20 ZNF565 RPL23AP85 CTD-2666L21.1 DCAF13P1 RPL7 UBA52P3 ATP6V0E1P2 KIF4B TPTE RP11-665C16.1 ZP2 NUDCD1 ALDOAP1 RPL3P12 TUBBP6 RP13-926M18.1
CTD-3131K8.1 RP11-379B18.1 FABP5P2 HMGN2P6 SLC25A5P5 MED15P7 PRMT8 C12orf56 RP11-136I13.1 SLC25A5P4 CTD-2270N23.1 RPL26P30 CTD-3145H4.1 SORCS3 RP1-309K20.6 PHKA1P1 CTC-512J14.5 RP11-1036F1.1 RP11-1166P10.6 RP11-51L5.3 ATP5F1AP3 DCAF13P3 KRT18P28 RP11-1012A1.4 RBBP4P1
FDPSP1 RPL7P56 GLRA2 RPL21P134 RP11-760D2.13 PSAT1P1 RPS3AP32 RP11-382N13.3 GAPDHP29 GYG1P1 BCAP31P1 GAPDHP31 TAGLN2P1 RP11-333A23.1 GLRXP3 ATP8A2P3 SPINK5 RP4-764D2.1 EEF1GP4 PSMD8P1 CTD-2410N18.1 TPTE2 NANOGNB RP11-356M20.2 CCT5P1
ATP5MGP3 TWF1P1 PPIAP19 RP11-456J20.1 MDGA2 RPL18AP7 ST13P12 LDHBP2 RPS4XP1 HDAC1P2 MRPL30P1 SUMO1P4 CTB-95D12.1 RP11-1021N1.1 SYF2P2 RPS3P7 RP11-134K13.2 RP11-83M16.3 RP11-534L20.4 RAB41 RP11-697N18.2 TUBBP2 YTHDF2P1 GAPDHP76 CFL1P6
RPL17P43 LILRP1 RPL21P71 RP11-573G6.2 ACTG1P20 RP5-878I13.1 RP11-477G18.1 RP11-397E7.1 EEF1A1P26 ERICH6 SPCS2P3 STMN1P1 HNRNPA1P39 RP3-406A7.3 CLCN3P1 OR7A5 GRAMD4P7 GNG5B SEPTIN7P1 RP11-114F3.2 TUBBP5 DBIL5P NPM1P31 HNRNPKP2 GPX6
